microRNA set: GO0005024 transforming growth factor beta activated receptor activity
Species: Mus musculus
Database: miEAA, miRWalk GO mature

microRNAs (27):
- mmu-miR-136-5p
- mmu-miR-503-5p
- mmu-miR-541-5p
- mmu-miR-145a-5p
- mmu-miR-106b-5p
- mmu-miR-15a-5p
- mmu-miR-17-5p
- mmu-miR-297a-5p
- mmu-miR-425-5p
- mmu-miR-19b-3p
- mmu-miR-455-3p
- mmu-miR-29b-3p
- mmu-miR-7b-5p
- mmu-miR-324-3p
- mmu-let-7b-5p
- mmu-miR-181a-5p
- mmu-miR-9-5p
- mmu-miR-26a-5p
- mmu-miR-93-5p
- mmu-miR-122-5p
- mmu-miR-370-3p
- mmu-miR-340-5p
- mmu-miR-24-3p
- mmu-miR-210-3p
- mmu-miR-20a-5p
- mmu-miR-301b-3p
- mmu-miR-149-5p
